Organism: Mus musculus
Source: CellMarker 2.0
Tissue: Pancreas
Condition: normal

Marker genes (1):
- Lectin: experiment (PMID 12054524)

Cell type: Epithelial cell, Pancreas
Cell Ontology: CL:0000066
Papers: Lectin as a marker for staining and purification of embryonic pancreatic epithelium. Biochemical and biophysical research communications 2002 (PMID 12054524)
